Transcription factor: FOXP3 (forkhead box P3)
Species: Homo sapiens
Database: ChEA3 tissue library, hematopoietic
Content: genes co-expressed with the factor in samples of this tissue

Co-expressed genes (300):
RP11-348A7.1, RP11-430G17.1, BRI3P1, CITED1, KRT8P28, MTND5P15, AC104532.2, AC005336.5, NPM1P19, DOLK, ZNF234, RIMKLBP1, SNX25P1, RP11-325E5.4, MTATP6P22, KRT17P1, PPIAP7, YPEL5P2, TTC3P1, GABBR1, PRH1-PRR4, PPIAP20, AC005077.7, PTPN4, INTS14,
MTATP6P27, BEND7, DHX58, CCNYL1, ALK, PDIK1L, SCRN2, LPP, NUDCD3, TP53I3, AC110615.1, PABPC1L, C19orf73, RP11-19P22.2, MACROH2A2, AC013410.1, GOLT1B, SLC25A24, FBXL14, PPIL1, QTMAN, PTPDC1, ISOC1, RP5-1065J22.2, ICAM4,
ZNF668, CHD9, ERC1, ADORA3, ABLIM1, CTC-412M14.5, ZCCHC4, ANKRD62P1, USPL1, AGPAT5, ARHGAP42P4, RAB6C-AS1, DHX40P1, KLC1, RUMY3, PRDX3, HTR2B, RP11-26J3.4, RORC, WDR88, TUBD1, KIF17, KDM5A, TMEM185AP1, DCAF16,
TMEM115, CTD-2545M3.6, RPS3AP1, PPIAP10, SEM1, RP11-638I2.10, CLPTM1LP1, RP11-408E5.8, HELLS, RP11-321C24.4, AP000563.2, ERAL1, AC103564.6, ACOT4, STXBP5, ATP5PBP2, RP11-57A19.4, ABRA, CHORDC1, CD320, NPM1P17, PURB, UTS2, NFATC2, GPATCH8,
SNAPC3, RNF126, SAMM50, RELCH, MSL3, TRAPPC2B, FBXL4, ZNF561, RXRG, AP1B1P1, HROB, RPL23AP28, STX8, MAIP1, BPHL, ZNF189, PXK, EVA1C, NPY6RP, SMIM10L1, PRKAG2, RNF13, RAET1K, CU104787.1, NPRL2,
RP11-629B11.4, HMGB1P41, SGSH, EEF1AKMT1, CCHCR1, TIMMDC1, RNF113A, NAXE, IMP3, TK2, TRBJ2-2P, RABL6, PPIAP23, BTN2A2, PHACTR2, AC111200.7, TRIM21, RP11-640N20.9, CHCHD1, ARFIP1, RP11-693N9.2, C15orf61, HS3ST2, PCNT, UCHL3,
LSG1, STRN4, RBMX2P3, NEK8, TRAV9-1, WBP1, SERPINB11, AANAT, SYT10, AUH, EIF3D, TMF1, PRKAG1, RP11-81A1.3, VPS8, EXOGP1, UBE2Q2, GABPB2, GET1, MRPS30, BICC1, ELOVL6, RP11-417L14.1, GABPA, ADGRV1,
ANKRD36, DHX40, EXO1, TMEM92, LACTB, MRPL45, DNAJC8P1, MCTP2, SIRT1, DDX47, ZNF280D, BCKDHA, RLIG1, BOLA2P2, PRSS42P, BTN3A1, ORC3, MED28P1, EVPL, SARDH, EPS8L2, C4orf46, DYRK2, HDAC8, HMGB1P48,
CFAP410, CELA3A, PWWP2B, GRAMD2B, MTCO1P18, MIGA2, RP1-22N22.1, IL18, RP11-536C10.13, LA16C-60G3.5, TCF20, SLC35H1, ASMTL, AC159540.14, IFI16, OR7E162P, ANTXR2, DENND5A, TPM4, STAG3L1, SCARB2, RPAIN, RASSF7, PRAMEF15, RNF223,
RP11-478C6.2, RFC2, AKAP8, ZNF516, IMMP2L, SPACA3, RP11-403I13.10, REST, RPL30P10, HHIPL1, PRR4, PDXK, FCHSD1, KAT6A, PTS, ATG12, SLC8A3, WTAPP1, ZBTB20, CPVL, B3GNT2, POLR1C, AVPR2, PRAF2, RP11-1223D19.1,
B3GNT8, SASS6, ECPAS, STKLD1, ST8SIA3, AP1G1, XAGE5, WFIKKN1, RXRB, TPTE2P1, HTR1D, ZBED10P, SAMSN1, TRIM62, RBM26, SRPK3, PLPBP, DCXR, LRRC8B, NANS, JKAMP, CLUH, EIF2S3B, ARMC6, EXOC5,
ABL1, TACC3, HPRT1, RGS19, RNF114, B4GAT1, UGT2B15, ASAP2, UBE2V1P11, F11R, NFKB1, RAB14, NFATC1, RADX, C1GALT1C1, TCEAL3, RP4-778K6.1, RP11-895M11.2, RRM2B, BBLN, TNFSF14, ERP44, NOP10, PTPN18, SOX5
